GO term: beta-tubulin binding
Species: Caenorhabditis elegans
Database: Gene Ontology annotations
Description: Binding to the microtubule constituent protein beta-tubulin.
Identifier: GO:0048487
Synonyms: beta tubulin binding
Parent terms: is a tubulin binding
Aspect: molecular function
Evidence codes: IBA biological aspect of ancestor; IEA electronic annotation; IPI physical interaction

Genes annotated directly (4):
- ift-74 (Intraflagellar transport protein 74 homolog): enables, IEA; IBA
- K09E2.2 (Casc1_N domain-containing protein): enables, IBA
- tbca-1 (Tubulin-specific chaperone A): enables, IEA
- tbcd-1 (Tubulin-specific chaperone D): enables, IEA; IBA

Complexes and other annotated entities (1):
- Ndc80 complex: enables, IPI PMID:26941333
